Set: MPT_INCREASED_PITUITARY_GLAND_TUMOR_INCIDENCE
Species: Mus musculus
Database: MSigDB 2026.2.Mm, tumour phenotype ontology
Description: greater than the expected number of neoplams in the pituitary gland occurring in a specific population in a given time period
Exact source: MP:0010320

Members (15):
- Aip (aryl-hydrocarbon receptor-interacting protein)
- Brip1 (BRCA1 interacting protein C-terminal helicase 1)
- Cdkn1b (cyclin dependent kinase inhibitor 1B)
- Cdkn2c (cyclin dependent kinase inhibitor 2C)
- Cul9 (cullin 9)
- Drd2 (dopamine receptor D2)
- Foxo3 (forkhead box O3)
- Helq (helicase, POLQ-like)
- Men1 (multiple endocrine neoplasia 1)
- Pomc (pro-opiomelanocortin-alpha)
- Prdm2 (PR domain containing 2, with ZNF domain)
- Prl (prolactin)
- Rb1 (RB transcriptional corepressor 1)
- Rint1 (RAD50 interactor 1)
- Thrb (thyroid hormone receptor beta)
